TAF1C (Homo sapiens): relations recorded in curated interaction databases

TAF1C interacts with ADARB1 (BioGRID) [PMID 33961781]; ANOS1 (BioGRID) [PMID 33961781]; APOBEC3C (BioGRID) [PMID 33961781]; BAG5 (BioGRID) [PMID 33961781]; BRD2 (BioGRID) [PMID 31753913]; BRD3 (BioGRID) [PMID 31753913]; CCDC137 (BioGRID) [PMID 33961781]; CCT2 (BioGRID) [PMID 33961781]; CCT3 (BioGRID) [PMID 33961781]; CCT5 (BioGRID) [PMID 33961781]; CCT6A (BioGRID) [PMID 33961781]; CCT6B (BioGRID) [PMID 33961781]; CCT7 (IntAct/BioGRID) [PMID 28514442, 33961781]; CSNK2A1 (IntAct/BioGRID) [PMID 32707033]; CSNK2A2 (IntAct/BioGRID) [PMID 32707033]; DNAJA2 (BioGRID) [PMID 33961781]; DOT1L (BioGRID) [PMID 35850772]; EAF1 (IntAct/BioGRID) [PMID 26186194, 28514442, 33961781]; EPB41L3 (BioGRID) [PMID 33961781]; ESR1 (IntAct/BioGRID) [PMID 31527615]; ESR2 (BioGRID) [PMID 29509190]; FGF12 (BioGRID) [PMID 33961781]; FGF13 (BioGRID) [PMID 33961781]; FGFBP1 (BioGRID) [PMID 33961781]; H1-4 (BioGRID) [PMID 33961781].
TAF1C interacts with H2AX (IntAct/BioGRID) [PMID 21900206]; H4C1 (BioGRID) [PMID 30804502]; H4C11 (BioGRID) [PMID 30804502]; H4C12 (BioGRID) [PMID 30804502]; H4C13 (BioGRID) [PMID 30804502]; H4C14 (BioGRID) [PMID 30804502]; H4C15 (BioGRID) [PMID 30804502]; H4C16 (BioGRID) [PMID 30804502]; H4C2 (BioGRID) [PMID 30804502]; H4C3 (BioGRID) [PMID 30804502]; H4C4 (BioGRID) [PMID 30804502]; H4C5 (BioGRID) [PMID 30804502]; H4C6 (BioGRID) [PMID 30804502]; H4C8 (BioGRID) [PMID 30804502]; H4C9 (BioGRID) [PMID 30804502]; HDLBP (BioGRID) [PMID 36244648]; HSPA8 (BioGRID) [PMID 33961781]; HSPD1 (BioGRID) [PMID 33961781]; LONP1 (BioGRID) [PMID 33961781]; LPAR6 (HPRD) [PMID 11250903]; MAGEB2 (BioGRID) [PMID 33961781]; MECP2 (IntAct/BioGRID) [PMID 28514442, 33961781]; MEN1 (BioGRID) [PMID 35850772]; MIPEP (BioGRID) [PMID 33961781]; MYC (BIND/BioGRID) [PMID 15723054, 29467282].
TAF1C interacts with NAF1 (IntAct/BioGRID) [PMID 26496610]; NOP2 (BioGRID) [PMID 33961781]; NPM1 (BioGRID) [PMID 33961781]; NPM3 (BioGRID) [PMID 33961781]; P4HA2 (IntAct/BioGRID) [PMID 28514442]; PDCL3 (BioGRID) [PMID 33961781]; PDGFB (BioGRID) [PMID 33961781]; PIAS4 (BioGRID) [PMID 33961781]; POLR1A (IntAct/BioGRID) [PMID 26496610]; POLR1E (HPRD) [PMID 15226435]; POLR1G (BioGRID) [PMID 15226435]; PRKRA (BioGRID) [PMID 33961781]; PRNP (BioGRID) [PMID 36543142]; PURG (BioGRID) [PMID 33961781]; RAF1 (BioGRID) [PMID 36244648]; RARA (BioGRID) [PMID 33961781]; RBM34 (IntAct/BioGRID) [PMID 28514442, 33961781]; RIGI (BioGRID) [PMID 32513696]; RNF151 (BioGRID) [PMID 33961781]; RNPS1 (BioGRID) [PMID 33961781]; RPL10A (BioGRID) [PMID 33961781]; RPL11 (BioGRID) [PMID 33961781]; RPL13 (BioGRID) [PMID 33961781]; RPL13A (BioGRID) [PMID 33961781]; RPL14 (IntAct/BioGRID) [PMID 26186194, 28514442, 33961781].
TAF1C interacts with RPL15 (BioGRID) [PMID 33961781]; RPL17 (BioGRID) [PMID 33961781]; RPL18A (IntAct/BioGRID) [PMID 28514442, 33961781]; RPL23AP32 (BioGRID) [PMID 33961781]; RPL28 (BioGRID) [PMID 33961781]; RPL3 (BioGRID) [PMID 33961781]; RPL36 (BioGRID) [PMID 33961781]; RPL37A (IntAct/BioGRID) [PMID 28514442, 33961781]; RPL4 (BioGRID) [PMID 33961781]; RPL7A (BioGRID) [PMID 33961781]; RPL8 (BioGRID) [PMID 33961781]; RPLP0 (BioGRID) [PMID 33961781]; RPS14 (IntAct/BioGRID) [PMID 28514442, 33961781]; RPS6 (BioGRID) [PMID 33961781]; RRN3 (BIND/BioGRID/HPRD) [PMID 11250903, 12393749, 17318177]; RRP8 (IntAct/BioGRID) [PMID 28514442, 33961781]; SAV1 (BioGRID) [PMID 33961781]; SET (IntAct) [PMID 17318177]; SMN1 (IntAct/BioGRID) [PMID 21900206]; SMN2 (IntAct/BioGRID) [PMID 21900206]; SRPK2 (BioGRID) [PMID 33961781]; SRSF6 (BioGRID) [PMID 33961781]; STAU1 (BioGRID) [PMID 36232890]; STK3 (BioGRID) [PMID 33961781]; SURF6 (BioGRID) [PMID 33961781].
TAF1C interacts with TAF12 (IntAct/BioGRID/HPRD) [PMID 17268553]; TAF1A (BIND/BioGRID/HPRD) [PMID 7801123, 17318177, 33961781]; TAF1B (BIND/IntAct/BioGRID/HPRD) [PMID 7801123, 17318177, 26186194, 28514442, 33961781]; TAF1D (IntAct/BioGRID/HPRD) [PMID 17318177, 19615732, 26186194, 28514442, 33961781]; TBP (BIND/IntAct/DIP/BioGRID/HPRD) [PMID 7801123, 7801130, 17268553, 17318177, 26496610]; TCP1 (BioGRID) [PMID 33961781]; TK1 (IntAct/BioGRID) [PMID 21900206]; TP53 (BioGRID/HPRD) [PMID 10913176]; TRIM24 (HPRD) [PMID 12393749]; TRIM44 (IntAct/BioGRID) [PMID 28514442, 33961781]; TTR (IntAct/BioGRID) [PMID 21900206]; UBE2O (BioGRID) [PMID 34921745]; UBTF (BioGRID/HPRD) [PMID 10913176, 11250903, 11698641, 17318177]; UFD1 (IntAct/BioGRID) [PMID 21900206]; VPS26C (IntAct) [PMID 35914814]; ZC3H10 (BioGRID) [PMID 33961781]; ZCCHC10 (BioGRID) [PMID 33961781]; ZNF467 (BioGRID) [PMID 33961781]; ZNF48 (BioGRID) [PMID 33961781].
TAF1C is in a complex with TAF1A (IntAct/CORUM) [PMID 7801123, 14681455, 15970593, 17318177, 30693017, 31939151]; TAF1B (IntAct/CORUM) [PMID 7801123, 14681455, 15970593, 17318177, 30693017, 31939151]; TAF1D (IntAct) [PMID 14681455, 15970593, 17318177, 30693017, 31939151]; TBP (IntAct/CORUM) [PMID 7801123, 14681455, 15970593, 17318177, 30693017, 31939151].